# negative regulation of ubiquitin protein ligase activity

Organism: Xenopus laevis
Source: Gene Ontology annotations
Aspect: biological process
Evidence codes: IDA direct assay; ISS sequence or structural similarity

Any process that stops, prevents or reduces the frequency, rate or extent of ubiquitin protein ligase activity.

Genes annotated directly (5):
- fbxo5.L (F-box protein 5 L homeolog): acts upstream of or within, ISS (happens during mitotic cell cycle)
- usp44.S (ubiquitin specific peptidase 44 S homeolog): acts upstream of or within, ISS
- fbxo5.S (F-box protein 5 S homeolog): acts upstream of or within, IDA (happens during mitotic cell cycle) PMID:11389834
- usp44.L (ubiquitin specific peptidase 44 L homeolog): acts upstream of or within, ISS
- mad2l2.S (mitotic arrest deficient 2 like 2 S homeolog): acts upstream of or within, ISS

Identifier: GO:1904667
Synonyms: down regulation of protein ubiquitination activity; down regulation of ubiquitin ligase activity; down regulation of ubiquitin protein ligase activity; down-regulation of protein ubiquitination activity; down-regulation of ubiquitin ligase activity; down-regulation of ubiquitin protein ligase activity
Parent terms: is a negative regulation of ubiquitin-protein transferase activity; is a regulation of ubiquitin protein ligase activity
